# Cellulitis

Organism: Homo sapiens
Source: DisGeNET, all sources
Class: Pathologic Function

Score 0.3 or more (1):
- GJB2 (gap junction protein beta 2)

Score 0.1 to 0.3 (35):
AEBP1, BTK, CD79A, CD79B, COL1A1, CYBA, CYBB, ELANE, FOXC2, FLT4, GATA2, GFI1, IGHM, IGLL1, KIF11, LMNA, NCF2, PIK3CD, PIK3R1, PLCG2, SRP54, STAT3, TCF3, TNFRSF1A, VEGFC,
CXCR4, TCIRG1, SLC35A1, BLNK, AGGF1, SLC35C1, LRRC8A, GJC2, UNC80, NCF1

Score below 0.1, mostly text-mined (2):
- CAMP (cathelicidin antimicrobial peptide)
- DEFB4A (defensin beta 4A)

UMLS: C0007642
